Organism: Homo sapiens
Source: Enrichr library Rummagene transcription factors
Set type: gene sets mined from supplementary tables of open-access papers
Resource: https://rummagene.com/

Genes (22):
ABHD4 ACIN1 AJUBA BCL2L2 CDH24 CEBPE HAUS4 HNRNPC HNRNPCL1 HNRNPCL2 HNRNPCL4 HOMEZ LRP10 METTL3 MMP14 PRMT5 PSMB5 RAB2B SLC22A17 SLC7A8 SUPT16H ZNF219

Set: PMC2742312-1479-7364-3-3-221-S3.PDF-278-ZNF219 ZNF219
Study: PMC2742312
